# Sox2 (SRY (sex determining region Y)-box 2) (part 3 of 5)

Organism: Mus musculus
Source: TFLink, small- and large-scale evidence

Targets, continued:
Hvcn1, Hyal1, Hyal2, Hyal3, Hyal4, Hyal5, Hyal6, Hycc1, Hycc2, Hydin, Hyi, Hykk, Hyls1, Hyou1, Hypk, Iah1, Iapp, Iars1, Iars2, Iba57, Ibtk, Ica1, Ica1l, Icam1, Icam4,
Icam5, Ice1, Ice2, Icmt, Icosl, Id1, Id2, Id3, Id4, Ide, Idh1, Idh2, Idh3a, Idh3b, Idh3g, Idi1, Idnk, Ido1, Ido2, Ids, Idua, Ier2, Ier3, Ier3ip1, Ier5,
Ier5l, Iffo1, Iffo2, Ifi202b, Ifi203, Ifi204, Ifi205, Ifi209, Ifi211, Ifi27, Ifi30, Ifi35, Ifi44, Ifi44l, Ifi47, Ifih1, Ifit1, Ifit1bl2, Ifit2, Ifit3b, Ifitm1, Ifitm10, Ifitm2, Ifitm3, Ifitm5,
Ifitm6, Ifitm7, Ifna1, Ifna13, Ifna4, Ifna6, Ifnar1, Ifnar2, Ifnb1, Ifngr1, Ifngr2, Ifnlr1, Ifnz, Ifrd1, Ifrd2, Ift122, Ift140, Ift172, Ift20, Ift22, Ift25, Ift27, Ift38, Ift43, Ift46,
Ift52, Ift54, Ift56, Ift57, Ift70a1, Ift70b, Ift74, Ift80, Ift81, Ift88, Iftap, Igbp1, Igbp1b, Igdcc3, Igdcc4, Igf1, Igf1r, Igf2, Igf2bp1, Igf2bp2, Igf2bp3, Igf2r, Igfals, Igfbp2, Igfbp3,
Igfbp4, Igfbp5, Igfbp6, Igfbp7, Igfbpl1, Igfl3, Igfn1, Ighg2b, Ighmbp2, Ighv1-20, Ighv1-5, Ighv1-67, Ighv1-74, Ighv2-4, Ighv2-6, Ighv5-15, Ighv5-8, Ighv5-9, Ighv8-12, Ighv8-2, Ighv8-5, Ighv9-1, Ighv9-2, Ighv9-4, Igkv1-117,
Igkv1-122, Igkv1-133, Igkv1-88, Igkv12-89, Igkv14-126, Igkv2-137, Igkv20-101-2, Igkv4-63, Igkv5-45, Igkv6-32, Igkv8-21, Igkv8-28, Iglc1, Iglc3, Igll1, Iglon5, Igsf1, Igsf10, Igsf11, Igsf21, Igsf23, Igsf3, Igsf5, Igsf6, Igsf8,
Igsf9, Igsf9b, Igtp, Ihh, Iigp1, Iigp1c, Ik, Ikbip, Ikbkb, Ikbke, Ikbkg, Ikzf2, Ikzf3, Ikzf4, Ikzf5, Il10, Il10ra, Il10rb, Il11, Il11ra1, Il12a, Il12b, Il12rb1, Il12rb2, Il13,
Il13ra1, Il15ra, Il16, Il17a, Il17b, Il17c, Il17d, Il17f, Il17ra, Il17rb, Il17rc, Il17rd, Il17re, Il18, Il18r1, Il18rap, Il19, Il1b, Il1f9, Il1r1, Il1r2, Il1rap, Il1rapl1, Il1rapl2, Il1rl1,
Il1rl2, Il1rn, Il20ra, Il20rb, Il21r, Il22ra1, Il23a, Il24, Il25, Il27, Il27ra, Il2ra, Il2rb, Il2rg, Il3, Il31, Il31ra, Il33, Il34, Il36b, Il3ra, Il4, Il4i1, Il4ra, Il5ra,
Il6, Il6ra, Il6st, Il7, Il9r, Ildr1, Ildr2, Ilf2, Ilf3, Ilk, Ilkap, Ilrun, Immp1l, Immp2l, Immt, Imp3, Imp4, Impa1, Impa2, Impact, Impdh1, Impdh2, Ina, Inafm1, Inafm2,
Inava, Inca1, Incenp, Inf2, Ing1, Ing2, Ing3, Ing4, Ing5, Inha, Inhba, Inhbb, Inhbc, Inhbe, Inhca, Inip, Inka1, Inka2, Ino80, Ino80b, Ino80c, Ino80d, Ino80e, Inpp1, Inpp4a,
Inpp4b, Inpp5a, Inpp5b, Inpp5d, Inpp5e, Inpp5f, Inpp5j, Inpp5k, Inppl1, Ins2, Insc, Insig1, Insig2, Insl3, Insl6, Insm1, Insm2, Insr, Insrr, Insyn1, Insyn2a, Insyn2b, Ints1, Ints10, Ints11,
Ints12, Ints13, Ints14, Ints2, Ints3, Ints4, Ints5, Ints6, Ints6l, Ints7, Ints8, Ints9, Intu, Invs, Ip6k1, Ip6k2, Ipcef1, Ipmk, Ipo11, Ipo13, Ipo4, Ipo5, Ipo7, Ipo8, Ipo9,
Ipp, Ippk, Iqank1, Iqcb1, Iqcc, Iqce, Iqcf1, Iqcf3, Iqcg, Iqch, Iqck, Iqcm, Iqgap1, Iqgap2, Iqgap3, Iqsec1, Iqsec2, Iqsec3, Iqub, Irag1, Irag2, Irak1, Irak1bp1, Irak2, Irak3,
Irak4, Ireb2, Irf1, Irf2, Irf2bp1, Irf2bp2, Irf2bpl, Irf3, Irf4, Irf5, Irf6, Irf7, Irf8, Irf9, Irgm1, Irgm2, Irgq, Irs1, Irs2, Irs3, Irs4, Irx1, Irx2, Irx3, Irx4,
Irx5, Irx6, Isca1, Isca2, Iscu, Isg15, Isg20, Isg20l2, Isl1, Isl2, Islr2, Ism1, Ism2, Isoc1, Isoc2a, Isoc2b, Ist1, Isx, Isy1, Isyna1, Itch, Itfg1, Itga1, Itga10, Itga11,
Itga2, Itga2b, Itga3, Itga4, Itga5, Itga6, Itga7, Itga8, Itga9, Itgad, Itgal, Itgav, Itgax, Itgb1, Itgb1bp1, Itgb1bp2, Itgb2, Itgb2l, Itgb3, Itgb3bp, Itgb4, Itgb5, Itgb6, Itgb7, Itgb8,
Itgbl1, Itih1, Itih3, Itih4, Itih5, Itln1, Itm2a, Itm2b, Itm2c, Itpa, Itpk1, Itpka, Itpkb, Itpkc, Itpr1, Itpr2, Itpr3, Itprid1, Itprid2, Itprip, Itpripl1, Itpripl2, Itsn1, Itsn2, Ivd,
Ivl, Ivns1abp, Iws1, Iyd, Izumo1, Izumo1r, Izumo2, Izumo4, Jade1, Jade2, Jade3, Jag1, Jag2, Jagn1, Jak1, Jak2, Jak3, Jakmip1, Jakmip2, Jakmip3, Jam2, Jam3, Jarid2, Jazf1, Jcad,
Jdp2, Jhy, Jkamp, Jkampl, Jmjd1c, Jmjd4, Jmjd6, Jmjd7, Jmjd8, Jmy, Josd1, Josd2, Jph1, Jph2, Jph3, Jph4, Jpt1, Jpt2, Jrkl, Jsrp1, Jtb, Jun, Junb, Jund, Jup,
Kalrn, Kank1, Kank2, Kank3, Kank4, Kansl1, Kansl1l, Kansl2, Kansl3, Kantr, Kars1, Kash5, Kat14, Kat2a, Kat2b, Kat5, Kat6a, Kat6b, Kat7, Kat8, Katna1, Katnal1, Katnal2, Katnb1, Katnbl1,
Katnip, Kazald1, Kazn, Kbtbd11, Kbtbd12, Kbtbd13, Kbtbd2, Kbtbd3, Kbtbd4, Kbtbd6, Kbtbd7, Kbtbd8, Kcmf1, Kcna1, Kcna10, Kcna2, Kcna3, Kcna4, Kcna6, Kcna7, Kcnab1, Kcnab2, Kcnab3, Kcnb1, Kcnb2,
Kcnc1, Kcnc2, Kcnc3, Kcnc4, Kcnd2, Kcnd3, Kcne1, Kcne2, Kcne3, Kcnf1, Kcng1, Kcng2, Kcng3, Kcng4, Kcnh1, Kcnh2, Kcnh3, Kcnh4, Kcnh5, Kcnh6, Kcnh7, Kcnh8, Kcnip1, Kcnip2, Kcnip3,
Kcnip4, Kcnj1, Kcnj10, Kcnj11, Kcnj12, Kcnj13, Kcnj15, Kcnj16, Kcnj2, Kcnj3, Kcnj4, Kcnj5, Kcnj8, Kcnj9, Kcnk1, Kcnk10, Kcnk12, Kcnk13, Kcnk15, Kcnk16, Kcnk18, Kcnk2, Kcnk3, Kcnk4, Kcnk5,
Kcnk9, Kcnma1, Kcnmb2, Kcnmb3, Kcnmb4, Kcnn1, Kcnn2, Kcnn3, Kcnn4, Kcnq1, Kcnq2, Kcnq3, Kcnq4, Kcnq5, Kcns1, Kcns2, Kcns3, Kcnt1, Kcnt2, Kcnv1, Kcp, Kctd1, Kctd10, Kctd11, Kctd12,
Kctd12b, Kctd13, Kctd15, Kctd17, Kctd18, Kctd19, Kctd2, Kctd20, Kctd21, Kctd3, Kctd4, Kctd5, Kctd6, Kctd7, Kctd8, Kctd9, Kdelr1, Kdelr2, Kdelr3, Kdf1, Kdg4, Kdm1a, Kdm1b, Kdm2b, Kdm3a,
Kdm3b, Kdm4a, Kdm4b, Kdm4c, Kdm4d, Kdm5a, Kdm5b, Kdm5c, Kdm5d, Kdm6a, Kdm6b, Kdm7a, Kdm8, Kdr, Kdsr, Keap1, Keg1, Kel, Kera, Khdc1b, Khdc3, Khdc4, Khdrbs1, Khdrbs2, Khdrbs3,
Khk, Khnyn, Khsrp, Kiaa0100, Kiaa0895, Kiaa1522, Kidins220, Kif11, Kif12, Kif13a, Kif13b, Kif14, Kif15, Kif16b, Kif17, Kif18a, Kif18b, Kif19a, Kif19b, Kif1a, Kif1b, Kif1c, Kif20a, Kif20b, Kif21a,
Kif21b, Kif22, Kif23, Kif24, Kif26a, Kif26b, Kif2a, Kif2b, Kif2c, Kif3a, Kif3b, Kif3c, Kif4, Kif5a, Kif5b, Kif5c, Kif6, Kif7, Kif9, Kifap3, Kifbp, Kifc1, Kifc2, Kifc3, Kifc5b,
Kin, Kirrel1, Kirrel2, Kirrel3, Kiss1, Kiss1r, Kit, Kitl, Kiz, Kl, Klb, Klc1, Klc2, Klc3, Klc4, Klf10, Klf11, Klf12, Klf13, Klf14, Klf15, Klf16, Klf17, Klf2, Klf3,
Klf4, Klf5, Klf7, Klf8, Klf9, Klhdc1, Klhdc10, Klhdc2, Klhdc3, Klhdc4, Klhdc7a, Klhdc7b, Klhdc8a, Klhdc8b, Klhdc9, Klhl1, Klhl10, Klhl11, Klhl12, Klhl13, Klhl14, Klhl15, Klhl17, Klhl18, Klhl2,
Klhl20, Klhl21, Klhl22, Klhl23, Klhl24, Klhl25, Klhl26, Klhl28, Klhl3, Klhl30, Klhl31, Klhl32, Klhl33, Klhl34, Klhl35, Klhl36, Klhl38, Klhl4, Klhl41, Klhl42, Klhl5, Klhl7, Klhl8, Klhl9, Klk1,
Klk10, Klk11, Klk12, Klk13, Klk14, Klk15, Klk1b22, Klk5, Klk6, Klk7, Klk8, Klk9, Klra2, Klrb1, Klrb1a, Klrb1c, Klrc1, Klrg1, Klrg2, Kmt2a, Kmt2b, Kmt2d, Kmt2e, Kmt5a, Kmt5b,
Kmt5c, Kndc1, Kng2, Knl1, Knop1, Knstrn, Kntc1, Kpna1, Kpna2, Kpna3, Kpna4, Kpna6, Kpna7, Kpnb1, Kprp, Kptn, Krabd3, Kras, Krcc1, Kremen1, Kremen2, Kri1, Krit1, Krr1, Krt1,
Krt10, Krt12, Krt13, Krt14, Krt15, Krt16, Krt17, Krt18, Krt19, Krt2, Krt20, Krt222, Krt23, Krt25, Krt27, Krt32, Krt33a, Krt35, Krt39, Krt4, Krt42, Krt5, Krt6a, Krt7, Krt72,
Krt74, Krt76, Krt77, Krt78, Krt79, Krt8, Krt80, Krt82, Krt83, Krt86, Krt87, Krt88, Krt9, Krtap1-5, Krtap10-21, Krtap10-27, Krtap10-31, Krtap10-34, Krtap11-1, Krtap12-1, Krtap12-20, Krtap12-21, Krtap12-22, Krtap12-23, Krtap13,
Krtap13-1, Krtap13-21, Krtap16-1, Krtap16-3, Krtap17-1, Krtap19-2, Krtap2-22, Krtap22-2, Krtap28-13, Krtap3-2, Krtap31-3, Krtap4-16, Krtap4-25, Krtap5-21, Krtap5-3, Krtap5-5, Krtap6-2, Krtap8-1, Krtap9-5, Krtcap2, Krtcap3, Krtdap, Ksr1, Ksr2, Kti12,
Ktn1, Kxd1, Ky, Kyat1, Kyat3, Kynu, L1cam, L1td1, L2hgdh, L3hypdh, L3mbtl1, L3mbtl2, L3mbtl3, L3mbtl4, Lacc1, Lactb, Lactb2, Lad1, Lag3, Lalba, Lama1, Lama2, Lama3, Lama4, Lama5,
Lamb1, Lamb2, Lamb3, Lamc1, Lamc2, Lamc3, Lamp1, Lamp2, Lamp5, Lamtor1, Lamtor2, Lamtor3, Lamtor4, Lamtor5, Lancl1, Lancl2, Lao1, Lap3, Laptm4a, Laptm4b, Laptm5, Large1, Large2, Larp1, Larp1b,
Larp4, Larp4b, Larp6, Larp7, Lars1, Lars2, Las1l, Lasp1, Lat, Lat2, Lats1, Lats2, Lax1, Layn, Lbh, Lbhd1, Lbp, Lbr, Lbx1, Lbx2, Lca5, Lca5l, Lcat, Lce1b, Lce1h,
Lck, Lclat1, Lcmt1, Lcmt2, Lcn10, Lcn12, Lcn2, Lcn5, Lcn6, Lcn8, Lcn9, Lcor, Lcorl, Lcp1, Lcp2, Lctl, Ldaf1, Ldah, Ldb1, Ldb2, Ldha, Ldhal6b, Ldhb, Ldhd, Ldlr,
Ldlrad2, Ldlrad3, Ldlrad4, Ldlrap1, Ldoc1, Leap2, Lect2, Lef1, Lefty1, Lefty2, Lekr1, Lemd1, Lemd2, Lemd3, Lenep, Leng1, Leng8, Leng9, Leo1, Lep, Lepr, Leprot, Leprotl1, Letm1, Letm2,
Letmd1, Lfng, Lgals1, Lgals12, Lgals2, Lgals3, Lgals3bp, Lgals4, Lgals7, Lgals8, Lgals9, Lgalsl, Lgi1, Lgi3, Lgi4, Lgmn, Lgr4, Lgr5, Lgr6, Lgsn, Lhb, Lhcgr, Lhfpl2, Lhfpl3, Lhfpl4,
Lhfpl5, Lhfpl6, Lhfpl7, Lhpp, Lhx1, Lhx2, Lhx3, Lhx4, Lhx5, Lhx6, Lhx8, Lhx9, Lias, Liat1, Lif, Lifr, Lig1, Lig3, Lig4, Lim2, Lima1, Limch1, Limd1, Limd2, Lime1,
Limk1, Limk2, Lims1, Lims2, Lin28a, Lin28b, Lin37, Lin52, Lin54, Lin7a, Lin7b, Lin7c, Lin9, Lingo1, Lingo2, Lingo3, Lingo4, Lins1, Lipa, Lipe, Lipf, Lipg, Liph, Lipm, Lipn,
Lipt1, Lipt2, Litaf, Litafd, Lix1, Lix1l, Lkaaear1, Llgl1, Llgl2, Llph, Lman1, Lman1l, Lman2, Lman2l, Lmbr1, Lmbr1l, Lmbrd1, Lmbrd2, Lmcd1, Lmf1, Lmf2, Lmln, Lmna, Lmnb1, Lmnb2,
Lmntd1, Lmntd2, Lmo1, Lmo2, Lmo3, Lmo4, Lmo7, Lmod1, Lmod2, Lmtk2, Lmtk3, Lmx1a, Lnpep, Lnpk, Lnx1, Lnx2, Lonp1, Lonp2, Lonrf1, Lonrf2, Lonrf3, Lox, Loxhd1, Loxl1, Loxl3,
Loxl4, Lpar1, Lpar2, Lpar3, Lpar4, Lpar5, Lpar6, Lpcat1, Lpcat2, Lpcat3, Lpcat4, Lpgat1, Lpin1, Lpin2, Lpin3, Lpo, Lpp, Lpxn, Lrat, Lratd1, Lratd2, Lrba, Lrch1, Lrch2, Lrch3,
Lrch4, Lrcol1, Lrfn1, Lrfn2, Lrfn3, Lrfn4, Lrfn5, Lrguk, Lrif1, Lrig1, Lrig2, Lrig3, Lrit1, Lrit3, Lrmda, Lrp1, Lrp10, Lrp11, Lrp12, Lrp1b, Lrp2, Lrp2bp, Lrp3, Lrp4, Lrp5,
Lrp6, Lrp8, Lrpap1, Lrpprc, Lrr1, Lrrc1, Lrrc10b, Lrrc14, Lrrc14b, Lrrc15, Lrrc17, Lrrc18, Lrrc2, Lrrc20, Lrrc23, Lrrc24, Lrrc26, Lrrc27, Lrrc28, Lrrc3, Lrrc30, Lrrc31, Lrrc32, Lrrc34, Lrrc36,
Lrrc37, Lrrc3b, Lrrc3c, Lrrc4, Lrrc40, Lrrc41, Lrrc42, Lrrc45, Lrrc46, Lrrc47, Lrrc49, Lrrc4b, Lrrc4c, Lrrc51, Lrrc52, Lrrc55, Lrrc56, Lrrc57, Lrrc58, Lrrc59, Lrrc61, Lrrc63, Lrrc66, Lrrc7, Lrrc71,
Lrrc72, Lrrc73, Lrrc74b, Lrrc75a, Lrrc75b, Lrrc78, Lrrc8a, Lrrc8b, Lrrc8c, Lrrc8d, Lrrc8e, Lrrc9, Lrrcc1, Lrrd1, Lrrfip1, Lrrfip2, Lrriq1, Lrriq3, Lrriq4, Lrrk1, Lrrk2, Lrrn1, Lrrn2, Lrrn3, Lrrn4,
Lrrn4cl, Lrrtm1, Lrrtm2, Lrrtm3, Lrsam1, Lrtm2, Lrwd1, Lsamp, Lsg1, Lsm1, Lsm10, Lsm11, Lsm12, Lsm14a, Lsm14b, Lsm2, Lsm3, Lsm4, Lsm5, Lsm6, Lsm7, Lsm8, Lsmem1, Lsp1, Lsr,
Lss, Lst1, Lta, Lta4h, Ltb4r2, Ltbp1, Ltbp2, Ltbp4, Ltbr, Ltc4s, Ltf, Ltk, Ltn1, LTO1, Ltv1, Luc7l, Luc7l2, Luc7l3, Lum, Lurap1, Lurap1l, Luzp1, Luzp2, Lvrn, Lxn,
Ly6a, Ly6c1, Ly6d, Ly6e, Ly6g, Ly6g2, Ly6g5b, Ly6g5c, Ly6g6c, Ly6g6d, Ly6g6e, Ly6h, Ly6k, Ly6l, Ly6m, Ly75, Ly86, Ly9, Ly96, Lyar, Lyg1, Lyn, Lynx1, Lypd1, Lypd10,
Lypd2, Lypd3, Lypd4, Lypd5, Lypd6, Lypd6b, Lypd9, Lypla1, Lypla2, Lyplal1, Lyrm1, Lyrm2, Lyrm4, Lyrm7, Lyrm9, Lyset, Lysmd1, Lysmd2, Lysmd3, Lysmd4, Lyst, Lyve1, Lyzl4, Lyzl6, Lzic,
Lztfl1, Lztr1, Lzts1, Lzts2, Lzts3, M1ap, M6pr, Mab21l1, Mab21l2, Mab21l3, Mab21l4, Macf1, Macir, Maco1, Macrod1, Macrod2, Macroh2a1, Macroh2a2, Mad1l1, Mad2l1, Mad2l1bp, Mad2l2, Madcam1, Madd, Maea,
Mael, Maf, Maf1, Mafa, Mafb, Maff, Mafg, Mafk, Mag, Magea10, Magea4, Magea6, Magea9, Mageb16, Mageb3, Maged1, Maged2, Mageh1, Magel2, Magi1, Magi2, Magi3, Magix, Magoh, Magohb,
Magt1, Maip1, Majin, Mak, Mak16, Mal, Mal2, Mall, Malsu1, Malt1, Mamdc4, Maml1, Maml2, Maml3, Mamld1, Mamstr, Man1a, Man1a2, Man1b1, Man1c1, Man2a1, Man2a2, Man2b1, Man2b2, Man2c1,
Manba, Manbal, Manea, Maneal, Manf, Mansc1, Mansc4, Maoa, Map10, Map1a, Map1b, Map1lc3a, Map1lc3b, Map1s, Map2, Map2k1, Map2k2, Map2k3, Map2k4, Map2k5, Map2k6, Map2k7, Map3k1, Map3k10, Map3k11,
Map3k12, Map3k13, Map3k14, Map3k15, Map3k2, Map3k20, Map3k21, Map3k3, Map3k4, Map3k5, Map3k6, Map3k7, Map3k7cl, Map3k8, Map3k9, Map4, Map4k1, Map4k2, Map4k3, Map4k4, Map4k5, Map6, Map6d1, Map7, Map7d1,
Map7d2, Map7d3, Map9, Mapda, Mapk1, Mapk10, Mapk11, Mapk12, Mapk13, Mapk14, Mapk15, Mapk1ip1, Mapk1ip1l, Mapk3, Mapk4, Mapk6, Mapk7, Mapk8, Mapk8ip1, Mapk8ip2, Mapk8ip3, Mapk9, Mapkap1, Mapkapk2, Mapkapk3,
Mapkapk5, Mapkbp1, Mapre1, Mapre2, Mapre3, Mapt, Marchf1, Marchf10, Marchf11, Marchf2, Marchf3, Marchf4, Marchf5, Marchf6, Marchf7, Marchf8, Marchf9, Marcks, Marcksl1, Marf1, Mark1, Mark2, Mark3, Mark4, Mars1,
Mars2, Marveld1, Marveld2, Marveld3, Mas1, Maskbp3, Masp1, Masp2, Mast1, Mast2, Mast3, Mast4, Mastl, Mat2a, Mat2b, Matcap1, Matk, Matn1, Matn2, Matn3, Matn4, Matr3, Mau2, Mavs, Max,
Mb, Mb21d2, Mbd2, Mbd3, Mbd4, Mbd5, Mbd6, Mbip, Mblac1, Mblac2, Mbnl1, Mbnl2, Mbnl3, Mboat1, Mboat2, Mboat7, Mbp, Mbtd1, Mbtps1, Mbtps2, Mc1r, Mc3r, Mc4r, Mc5r, Mcam,
Mcat, Mcc, Mccc1, Mccc2, Mcee, Mcf2, Mcf2l, Mcfd2, Mchr1, Mcidas, Mcl1, Mcm10, Mcm2, Mcm3, Mcm3ap, Mcm4, Mcm6, Mcm7, Mcm8, Mcm9, Mcmbp, Mcmdc2, Mcoln1, Mcoln2, Mcoln3,
Mcph1, Mcpt8, Mcrip1, Mcrip2, Mcrs1, Mctp1, Mctp2, Mcts1, Mcts2, Mcu, Mcub, Mcur1, Mdc1, Mdfi, Mdfic, Mdga1, Mdga2, Mdh1, Mdh1b, Mdh2, Mdk, Mdm2, Mdm4, Mdn1, Mdp1,
Me1, Me2, Me3, Mea1, Meaf6, Meak7, Mecom, Mecp2, Mecr, Med1, Med10, Med11, Med12, Med12l, Med13, Med13l, Med14, Med15, Med16, Med17, Med18, Med19, Med20, Med21, Med22,
Med24, Med25, Med26, Med27, Med28, Med29, Med30, Med31, Med4, Med6, Med7, Med8, Med9, Medag, Mef2a, Mef2b, Mef2c, Mef2d, Megf10, Megf11, Megf6, Megf8, Megf9, Mei1, Mei4,
Meig1, Meikin, Meiob, Meioc, Meiosin, Meis1, Meis2, Meis3, Melk, Meltf, Memo1, Men1, Meox1, Meox2, Mep1a, Mepce, Mertk, Mesd, Mesp1, Mesp2, Mest, Met, Metap1, Metap1d, Metap2,
Methig1, Metrn, Metrnl, Mettl1, Mettl13, Mettl14, Mettl15, Mettl16, Mettl17, Mettl18, Mettl2, Mettl21a, Mettl21e, Mettl22, Mettl23, Mettl24, Mettl25, Mettl25b, Mettl26, Mettl27, Mettl28, Mettl3, Mettl4, Mettl5, Mettl6,
Mettl8, Mettl9, Mex3a, Mex3b, Mex3c, Mex3d, Mfap1a, Mfap1b, Mfap3, Mfap3l, Mfap4, Mfap5, Mff, Mfge8, Mfhas1, Mfn1, Mfn2, Mfng, Mfsd1, Mfsd11, Mfsd12, Mfsd2a, Mfsd2b, Mfsd6, Mfsd6l,
Mfsd8, Mga, Mgam, Mgarp, Mgat1, Mgat2, Mgat3, Mgat4a, Mgat4b, Mgat4c, Mgat4d, Mgat4e, Mgat4f, Mgat5, Mgat5b, Mgl2, Mgll, Mgme1, Mgmt, Mgp, Mgrn1, Mgst1, Mgst2, Mgst3, Mia2,
Mia3, Mib1, Mib2, Mical1, Mical2, Mical3, Micall1, Micall2, Micos10, Micos13, Micu1, Micu2, Micu3, Mid1, Mid1ip1, Mid2, Mideas, Midn, Mief1, Mief2, Mien1, Mier1, Mier2, Mier3, Mif,
Mif4gd, Miga1, Miga2, Miip, Mims1, Mims2, Minar1, Mindy1, Mindy2, Mindy3, Mindy4, Mindy4b-ps, Mink1, Minpp1, Mios, Miox, Mip, Mipep, Mipol1, Mis12, Mis18a, Mis18bp1, Misfa, Misp, Misp3,
Mitd1, Mitf, Mix23, Mixl1, Mki67, Mkks, Mkln1, Mknk1, Mknk2, Mkrn1, Mkrn2, Mkrn2os, Mkrn3, Mks1, Mkx, Mlana, Mlc1, Mlec, Mlf1, Mlf2, Mlh1, Mlh3, Mlip, Mlkl, Mllt1,
Mllt10, Mllt11, Mllt3, Mllt6, Mlph, Mlst8, Mlx, Mlxip, Mlxipl, Mlycd, Mmaa, Mmab, Mmachc, Mmadhc, Mmd, Mmd2, Mme, Mmel1, Mmgt1, Mmgt2, Mmp10, Mmp11, Mmp14, Mmp15, Mmp16,
Mmp17, Mmp19, Mmp2, Mmp21, Mmp23, Mmp24, Mmp25, Mmp27, Mmp28, Mmp7, Mmp9, Mmrn2, Mms19, Mms22l, Mmut, Mn1, Mnat1, Mnd1, Mndal, Mnmip1, Mns1, Mnt, Mnx1, Moap1, Mob1a,
Mob1b, Mob2, Mob3a, Mob3b, Mob3c, Mob4, Mobp, Mocos, Mocs1, Mocs2, Mocs3, Mog, Mogat1, Mogat2, Mogs, Mok, Mon1a, Mon1b, Mon2, Morc1, Morc2a, Morc2b, Morc3, Morc4, Morf4l1,
Morf4l2, Morn1, Morn2, Morn3, Morn4, Morn5, Mosmo, Mospd1, Mospd2, Mospd3, Mov10, Mov10l1, Moxd1, Mpc1, Mpc2, Mpdu1, Mpdz, Mpeg1, Mphosph10, Mphosph6, Mphosph8, Mphosph9, Mpi, Mpig6b, Mpl,
Mplkip, Mpnd, Mpo, Mpp1, Mpp2, Mpp3, Mpp4, Mpp7, Mppe1, Mpped1, Mpped2, Mprip, Mpst, Mptx1, Mpv17, Mpv17l, Mpv17l2, Mpz, Mpzl1, Mpzl2, Mpzl3, Mr1, Mrap, Mrap2, Mras,
Mrc2, Mre11a, Mreg, Mrfap1, Mrgbp, Mrgprb3, Mrgpre, Mrgprf, Mrgprg, Mri1, Mrln, Mrm1, Mrm2, Mrm3, Mrnip, Mro, Mroh1, Mroh2a, Mroh3, Mroh4, Mroh5, Mroh6, Mroh7, Mroh8, Mrpl1,
Mrpl10, Mrpl11, Mrpl12, Mrpl13, Mrpl14, Mrpl15, Mrpl16, Mrpl17, Mrpl18, Mrpl19, Mrpl2, Mrpl20, Mrpl21, Mrpl22, Mrpl23, Mrpl24, Mrpl27, Mrpl28, Mrpl3, Mrpl30, Mrpl32, Mrpl33, Mrpl34, Mrpl35, Mrpl36,
Mrpl37, Mrpl38, Mrpl39, Mrpl4, Mrpl40, Mrpl41, Mrpl42, Mrpl43, Mrpl44, Mrpl45, Mrpl46, Mrpl47, Mrpl48, Mrpl49, Mrpl50, Mrpl51, Mrpl52, Mrpl53, Mrpl54, Mrpl55, Mrpl57, Mrpl58, Mrpl9, Mrps10, Mrps11,
Mrps12, Mrps14, Mrps15, Mrps16, Mrps17, Mrps18a, Mrps18b, Mrps18c, Mrps2, Mrps21, Mrps22, Mrps23, Mrps24, Mrps25, Mrps26, Mrps27, Mrps28, Mrps30, Mrps31, Mrps33, Mrps34, Mrps35, Mrps5, Mrps6, Mrps7,
Mrps9, Mrrf, Mrs2, Mrtfa, Mrtfb, Mrto4, Ms4a13, Ms4a15, Ms4a19, Ms4a20, Ms4a4b, Ms4a4d, Ms4a5, Ms4a6b, Ms4a6d, Ms4a7, Msantd1, Msantd2, Msantd3, Msc, Msgn1, Msh2, Msh3, Msh4, Msh5,
Msh6, Msi1, Msi2, Msl1, Msl2, Msl3, Msl3l2, Msln, Mslnl, Msmb, Msmo1, Msmp, Msn, Msr1, Msra, Msrb1, Msrb2, Msrb3, Mss51, Mst1, Mst1r, Mstn, Msto1, Msx1, Msx2,
Msx3, Mt-Cyb, Mt1, Mt2, Mt3, Mt4, Mta1, Mta2, Mta3, Mtap, Mtarc1, Mtarc2, Mtbp, Mtch1, Mtch2, Mtcl1, Mtcl2, Mtcl3, Mtco1, Mtco2, Mtcp1, Mtdh, Mterf1a, Mterf1b, Mterf2,
Mterf3, Mterf4, Mtf1, Mtf2, Mtfmt, Mtfp1, Mtfr1, Mtfr1l, Mtfr2, Mtg1, Mtg2, Mthfd1, Mthfd1l, Mthfd2, Mthfd2l, Mthfr, Mthfsd, Mthfsl, Mtif2, Mtif3, Mtln, Mtm1, Mtmr1, Mtmr10, Mtmr11,
Mtmr12, Mtmr14, Mtmr2, Mtmr3, Mtmr4, Mtmr6, Mtmr7, Mtmr9, Mtnap1, Mtnd1, Mtnd2, Mtnd3, Mtnd4, Mtnd4l, Mtnd5, Mtnd6, Mtnr1a, Mtnr1b, Mto1, Mtor, Mtpap, Mtpn, Mtr, Mtres1, Mtrex,
Mtrf1, Mtrf1l, Mtrnr2l7, Mtrr, Mtss1, Mtss2, Mttp, Mturn, Mtus1, Mtus2, Mtx1, Mtx2, Mtx3, Muc1, Muc13, Muc15, Muc2, Muc20, Muc4, Muc5b, Mucl3, Mul1, Mus81, Mustn1, Mutyh,
Mvb12a, Mvb12b, Mvd, Mvk, Mvp, Mx1, Mx2, Mxd1, Mxd3, Mxd4, Mxi1, Mxra7, Mxra8, Myadm, Myadml2, Myb, Mybbp1a, Mybl2, Mybpc1, Mybpc2, Mybph, Mybphl, Myc, Mycbp, Mycbp2,
Mycbpap, Mycl, Mycn, Myd88, Mydgf, Myef2, Myg1, Myh1, Myh10, Myh11, Myh13, Myh14, Myh2, Myh4, Myh7, Myh7b, Myh8, Myh9, Myl1, Myl10, Myl12a, Myl12b, Myl2, Myl3, Myl4,
Myl6, Myl6b, Myl7, Myl9, Mylip, Mylk, Mylk2, Mylk3, Mylk4, Mylpf, Mymk, Mymx, Mynn, Myo10, Myo15a, Myo15b, Myo18a, Myo18b, Myo19, Myo1a, Myo1b, Myo1c, Myo1d, Myo1e, Myo1f,
Myo1g, Myo1h, Myo3a, Myo3b, Myo5a, Myo5b, Myo5c, Myo6, Myo7a, Myo7b, Myo9a, Myo9b, Myoc, Myocd, Myocos, Myod1, Myof, Myog, Myom1, Myom2, Myom3, Myorg, Myot, Myoz3, Mypn,
Mypop, Myrf, Myrip, Mysm1, Myt1, Myt1l, Myzap, Mzb1, Mzf1, Mzt1, Mzt2, N4bp1, N4bp2, N4bp2l1, N4bp2l2, N4bp3, Naa10, Naa11, Naa12, Naa15, Naa16, Naa20, Naa25, Naa30, Naa35,
Naa38, Naa40, Naa50, Naa60, Naa80, Naaa, Naalad2, Naaladl1, Naaladl2, Nab1, Nab2, Nabp1, Nabp2, Naca, Nacad, Nacc1, Nacc2, Nadk, Nadk2, Nadsyn1, Nae1, Naf1, Naga, Nagk, Naglu,
Nagpa, Nags, Naif1, Naip5, Naip6, Nalf1, Nampt, Nanog, Nanos1, Nanos2, Nanos3, Nanp, Nans, Nap1l1, Nap1l2, Nap1l3, Nap1l4, Nap1l5, Napa, Napb, Napepld, Napg, Naprt, Napsa, Narf,
Nars1, Nars2, Nasp, Nat10, Nat14, Nat2, Nat3, Nat8f1, Nat8f2, Nat8f3, Nat8f4, Nat8f5, Nat8l, Nat9, Natd1, Nav1, Nav2, Nav3, Naxd, Naxe, Nbas, Nbdy, Nbea, Nbeal1, Nbeal2,
Nbl1, Nbn, Nbr1, Ncald, Ncam1, Ncam2, Ncan, Ncapd2, Ncapg, Ncapg2, Ncaph, Ncaph2, Ncbp1, Ncbp2, Ncbp2as2, Ncbp3, Nccrp1, Ncdn, Nceh1, Ncf1, Ncf2, Ncf4, Nck1, Nck2, Nckap1,
Nckap1l, Nckap5, Nckap5l, Nckipsd, Ncln, Ncmap, Ncoa1, Ncoa2, Ncoa4, Ncoa5, Ncoa6, Ncoa7, Ncor2, Ncr1, Ncs1, Ncstn, Ndc1, Ndc80, Nde1, Ndel1, Ndfip1, Ndfip2, Ndn, Ndnf, Ndor1,
Ndp, Ndrg1, Ndrg2, Ndrg3, Ndrg4, Ndst1, Ndst3, Ndst4, Ndufa1, Ndufa10, Ndufa11, Ndufa12, Ndufa13, Ndufa2, Ndufa3, Ndufa5, Ndufa6, Ndufa7, Ndufa8, Ndufa9, Ndufab1, Ndufaf1, Ndufaf2, Ndufaf3, Ndufaf4,
Ndufaf5, Ndufaf6, Ndufaf7, Ndufaf8, Ndufb10, Ndufb11, Ndufb11b, Ndufb2, Ndufb3, Ndufb4, Ndufb5, Ndufb6, Ndufb7, Ndufb8, Ndufb9, Ndufc1, Ndufc2, Ndufs1, Ndufs2, Ndufs3, Ndufs4, Ndufs5, Ndufs6, Ndufs7, Ndufs8,
Ndufv1, Ndufv2, Ndufv3, Neb, Nebl, Necab1, Necab2, Necab3, Necap1, Necap2, Nectin1, Nectin2, Nectin3, Nectin4, Nedd1, Nedd4, Nedd4l, Nedd8, Nedd9, Nefl, Nefm, Negr1, Neil1, Neil2, Neil3,
Nek1, Nek11, Nek2, Nek3, Nek4, Nek5, Nek6, Nek7, Nek8, Nek9, Nelfa, Nelfb, Nelfcd, Nelfe, Nell1, Nell2, Nemf, Nemp1, Nemp2, Nenf, Nepn, Nes, Net1, Neto1, Neto2,
Neu1, Neu2, Neu3, Neurl1a, Neurl1b, Neurl2, Neurl3, Neurl4, Neurod1, Neurod2, Neurod4, Neurod6, Neurog1, Neurog3, Nexmif, Nexn, Nf1, Nf2, Nfam1, Nfasc, Nfat5, Nfatc2, Nfatc2ip, Nfatc3, Nfatc4,
Nfe2l1, Nfe2l2, Nfe2l3, Nfia, Nfib, Nfic, Nfil3, Nfix, Nfkb1, Nfkb2, Nfkbia, Nfkbib, Nfkbid, Nfkbie, Nfkbil1, Nfkbiz, Nfrkb, Nfs1, Nfu1, Nfx1, Nfxl1, Nfya, Nfyb, Nfyc, Ngb,
Ngdn, Ngef, Ngf, Ngly1, Ngrn, Nhej1, Nherf1, Nherf2, Nhlrc1, Nhlrc2, Nhlrc3, Nhp2, Nhs, Nhsl1, Nhsl2, Niban1, Niban2, Niban3, Nicn1, Nicol1, Nid2, Nif3l1, Nifk, Nim1k, Nin,
Ninj1, Ninj2, Ninl, Nip7, Nipa1, Nipa2, Nipal1, Nipal2, Nipal3, Nipbl, Nipsnap1, Nipsnap2, Nipsnap3a, Nipsnap3b, Nisch, Nit1, Nit2, Nkain1, Nkain2, Nkain3, Nkain4, Nkap, Nkapd1, Nkapl, Nkd1,
Nkd2, Nkg7, Nkiras1, Nkiras2, Nkpd1, Nkrf, Nktr, Nkx1-1, Nkx1-2, Nkx2-1, Nkx2-2, Nkx2-3, Nkx2-4, Nkx2-5, Nkx2-9, Nkx3-1, Nkx3-2, Nkx6-1, Nkx6-2, Nkx6-3, Nle1, Nlgn1, Nlgn2, Nlgn3, Nlk,
Nln, Nlrc3, Nlrc4, Nlrc5, Nlrp12, Nlrp3, Nlrp4a, Nlrp4b, Nlrp4f, Nlrp6, Nlrx1, Nmb, Nmbr, Nmd3, Nme1, Nme2, Nme3, Nme5, Nme6, Nme7, Nme8, Nme9, Nmi, Nmnat1, Nmnat2,
Nmnat3, Nmral1, Nmrk1, Nmt1, Nmt2, Nmu, Nmur1, Nnat, Nnmt, Nnt, Noa1, Noazfp, Nob1, Nobox, Noc2l, Noc3l, Noc4l, Noct, Nod1, Nod2, Nodal, Nog, Nol10, Nol11, Nol12,
Nol3, Nol4, Nol4l, Nol6, Nol7, Nol8, Nol9, Nolc1, Nom1, Nomo1, Nono, Nop10, Nop14, Nop16, Nop2, Nop53, Nop56, Nop58, Nop9, Nopchap1, Nos1, Nos1ap, Nos2, Nos3, Nosip,
Nostrin, Notch1, Notch3, Notch4, Notum, Nova1, Nova2, Nox4, Noxa1, Noxo1, Npas2, Npat, Npb, Npbwr1, Npc1, Npc2, Npcd, Npdc1, Npepl1, Npepps, Npff, Npffr2, Nphp1, Nphp3, Nphp4,
Nphs1, Nphs2, Npl, Nploc4, Npm1, Npm3, Npnt, Nppb, Nppc, Npr1, Npr2, Npr3, Nprl2, Nprl3, Npsr1, Nptn, Nptx1, Nptx2, Nptxr, Npvf, Npw, Npy, Npy1r, Npy2r, Npy4r,
Npy5r, Nqo1, Nqo2, Nr0b1, Nr0b2, Nr1d1, Nr1d2, Nr1h2, Nr1h3, Nr1h4, Nr1i3, Nr2c1, Nr2c2, Nr2c2ap, Nr2e1, Nr2e3, Nr2f1, Nr2f2, Nr2f6, Nr3c2, Nr4a1, Nr4a2, Nr4a3, Nr5a1, Nr5a2,
Nr6a1, Nradd, Nrap, Nrarp, Nras, Nrbf2, Nrbp1, Nrbp2, Nrcam, Nrdc, Nrde2, Nrep, Nrf1, Nrg1, Nrg2, Nrg3, Nrg4, Nrgn, Nrip1, Nrip2, Nrip3, Nrm, Nrn1, Nrn1l, Nrp1,
Nrp2, Nrros, Nrsn1, Nrtn, Nrxn1, Nrxn2, Nrxn3, Nsa2, Nsd1, Nsd2, Nsd3, Nsdhl, Nsf, Nsfl1c, Nsg1, Nsg2, Nsl1, Nsmaf, Nsmce1, Nsmce2, Nsmce3, Nsmce4a, Nsmf, Nsrp1, Nsun2,
Nsun3, Nsun4, Nsun5, Nsun6, Nsun7, Nt5c, Nt5c1a, Nt5c2, Nt5c3, Nt5c3b, Nt5dc1, Nt5dc2, Nt5dc3, Nt5e, Nt5el, Nt5m, Ntan1, Ntaq1, Ntf3, Ntf5, Nthl1, Ntm, Ntmt1, Ntmt2, Ntn1,
Ntn3, Ntn4, Ntn5, Ntng1, Ntng2, Ntpcr, Ntrk1, Ntrk2, Ntrk3, Ntsr1, Nuak1, Nuak2, Nub1, Nubp1, Nubp2, Nubpl, Nucb1, Nucb2, Nucks1, Nucleolin, Nudc, Nudcd1, Nudcd2, Nudcd3, Nudt1,
Nudt12, Nudt13, Nudt14, Nudt16, Nudt16l1, Nudt17, Nudt18, Nudt19, Nudt2, Nudt21, Nudt22, Nudt3, Nudt4, Nudt5, Nudt6, Nudt7, Nudt8, Nudt9, Nuf2, Nufip1, Nufip2, Nuggc, Numa1, Numb, Numbl,
Nup107, Nup133, Nup153, Nup155, Nup160, Nup188, Nup205, Nup210, Nup214, Nup35, Nup37, Nup42, Nup43, Nup50, Nup50l, Nup54, Nup58, Nup62cl, Nup85, Nup88, Nup93, Nupr1, Nupr2, Nus1, Nusap1,
Nutf2, Nutm1, Nvl, Nwd1, Nwd2, Nxf1, Nxn, Nxnl1, Nxnl2, Nxpe2, Nxpe3, Nxph1, Nxph2, Nxph3, Nxph4, Nxt1, Nxt2, Nyap1, Nyap2, Nynrin, Oacyl, Oaf, Oard1, Oas1a, Oas1b,
Oas1c, Oas1d, Oas1e, Oas1f, Oas1g, Oas1h, Oas2, Oas3, Oasl1, Oasl2, Oat, Oaz1, Oaz2, Oaz3, Obi1, Obscn, Obsl1, Oc90, Ocel1, Ociad1, Ociad2, Ocln, Ocm, Ocrl, Odad1,
Odad3, Odad4, Odam, Odaph, Odc1, Odf1, Odf2, Odf2l, Odf4, Odr4, Ofd1, Oga, Ogdh, Ogdhl, Ogfod1, Ogfod2, Ogfod3, Ogfr, Ogfrl1, Ogg1, Ogn, Ogt, Oip5, Oit3, Ola1,
Olah, Olfm1, Olfm2, Olfm3, Olfm5, Olfml1, Olfml2a, Olfml2b, Olfml3, Olfr13, Olfr301, Olig1, Olig2, Olig3, Olr1, Oma1, Omd, Omg, Omp, Onecut1, Onecut2, Onecut3, Opa1, Opa3, Opalin,
Opcml, Ophn1, Oplah, Opn1mw, Opn1sw, Opn3, Oprd1, Oprk1, Oprl1, Oprm1, Optc, Optn, Or10aa1, Or10ad1, Or10ad1c, Or10ah1-ps1, Or10am5, Or10c1, Or10d5j, Or10g3, Or10g7, Or10p22, Or10q3, Or10u3, Or10u4,
Or10v9, Or11a4, Or11g24, Or11h6, Or11m3, Or12d17, Or12e9, Or12j5, Or13a19, Or13c25, Or13c7c, Or13e8, Or13j1, Or13p4, Or14c40, Or14j9, Or1d2, Or1e19, Or1j10, Or1o1, Or1o11, Or1x6, Or2a5, Or2aj6, Or2b11,
Or2b28, Or2b4, Or2d4, Or2f1b, Or2h2, Or2i1, Or2k2, Or2l5, Or2r3, Or2t43, Or2t44, Or2t45, Or2t47, Or2w25, Or2w3, Or2w4, Or2y17, Or2y1b, Or2y3, Or2z9, Or3a1d, Or3a4, Or4a39, Or4a47, Or4a69,
Or4a70, Or4a71, Or4a81, Or4b1b, Or4b1d, Or4c10, Or4c103, Or4c120, Or4c127, Or4d1, Or4d10c, Or4d11, Or4d5, Or4e5, Or4g17, Or4g7, Or4k15b, Or4k35, Or4k38, Or4k40, Or51ah3, Or51b6b, Or51i2, Or52ab7, Or52b4i,
Or52h2, Or52h7, Or52h9, Or52n2, Or52n4, Or55b3, Or5a1, Or5af2, Or5ak23, Or5an1c, Or5aq1b, Or5ar1, Or5d14, Or5d16, Or5d18, Or5d36, Or5d41, Or5d44, Or5h17, Or5m11b, Or5p66, Or5p70, Or5p73, Or5t15, Or5t16,
Or5w10, Or5w16, Or5w20, Or6a2, Or6b2b, Or6c216, Or6c5, Or6d12, Or6e1, Or6f1, Or6k4, Or6n2, Or6s1, Or7a36, Or7c19, Or7e170, Or7g25, Or7h8, Or8b101, Or8b35, Or8b36, Or8b39, Or8b41, Or8b49, Or8b8,
Or8c15, Or8d1, Or8d2, Or8g17, Or8g19, Or8g23, Or8g52, Or8h6, Or8h7, Or8k17, Or8k23, Or8k32, Or8k38, Or8s2, Or8u8, Or9a7, Or9g20, Or9k2, Or9s15, Or9s27, Orai1, Orai2, Orai3, Orc1, Orc2,
Orc3, Orc4, Orc5, Orc6, Orm1, Orm2, Orm3, Ormdl1, Ormdl2, Ormdl3, Os9, Osbp, Osbp2, Osbpl10, Osbpl11, Osbpl1a, Osbpl2, Osbpl3, Osbpl5, Osbpl6, Osbpl7, Osbpl8, Osbpl9, Oscar, Oscp1,
Oser1, Osgep, Osgepl1, Osgin1, Osgin2, Osm, Osmr, Osr1, Osr2, Ost4, Ostc, Ostf1, Ostm1, Otof, Otogl, Otop1, Otop2, Otos, Otp, Otub1, Otub2, Otud1, Otud3, Otud4, Otud5,
Otud6b, Otud7a, Otud7b, Otulin, Otulinl, Otx1, Ovca2, Ovch2, Ovgp1, Ovol1, Ovol2, Oxa1l, Oxct1, Oxct2a, Oxct2b, Oxld1, Oxnad1, Oxr1, Oxsm, Oxsr1, Oxt, Oxtr, P2rx1, P2rx2, P2rx3,
P2rx4, P2rx5, P2rx6, P2rx7, P2ry1, P2ry12, P2ry13, P2ry14, P2ry2, P2ry6, P3h1, P3h2, P3h3, P3h4, P3r3urf, P4ha1, P4ha2, P4ha3, P4hb, P4htm, Pa2g4, Pabir1, Pabir2, Pabpc1, Pabpc1l,
Pabpc2, Pabpc4, Pabpc4l, Pabpc6, Pabpn1, Pabpn1l, Pacc1, Pacrg, Pacrgl, Pacs1, Pacs2, Pacsin1, Pacsin2, Pacsin3, Padi2, Padi3, Padi4, Padi6, Paf1, Pafah1b1, Pafah1b2, Pafah1b3, Pafah2, Pag1, Pagr1a,
Pagr1b, Pah, Paics, Paip1, Paip2, Paip2b, Pak1, Pak1ip1, Pak2, Pak3, Pak4, Pak5, Pak6, Pakap, Palb2, Pald1, Palld, Palm, Palm3, Palmd, Pals1, Pals2, Pam, Pam16, Pamr1
